Organism: Homo sapiens
Source: miEAA, miRTarBase mature

microRNAs (1):
- hsa-miR-1-3p

microRNA set: IQCD
